Organism: Homo sapiens
Source: Harmonizome dataset dbGAP Gene-Trait Associations
Set type: trait
Association: gene-trait associations curated from genetic association studies
Measurement: genetic association by data aggregation from genome-wide association and other genetic association studies

Genes (7):
- HUNK (hormonally up-regulated Neu-associated kinase)
- WWOX (WW domain containing oxidoreductase)
- ZFP90 (ZFP90 zinc finger protein)
- LYZL4 (lysozyme like 4)
- MAP3K9 (mitogen-activated protein kinase kinase kinase 9)
- PRKCZ (protein kinase C zeta)
- PID1 (phosphotyrosine interaction domain containing 1)

Gene list: Intuition
Knowing or understanding without conscious use of reasoning. (Thesaurus of ERIC Descriptors, 1994) (Experimental Factor Ontology, EFO_0004334)
